oocyte development
Mus musculus, Gene Ontology annotations

The process whose specific outcome is the progression of an oocyte over time, from initial commitment of the cell to its specific fate, to the fully functional differentiated cell.

Identifier: GO:0048599
Parent terms: is a germ cell development; part of oocyte differentiation
Child terms with annotated genes: oocyte growth (3); oocyte maturation (33); oocyte construction (6)
Aspect: biological process
Evidence codes: IBA biological aspect of ancestor; IDA direct assay; IGI genetic interaction; IMP mutant phenotype

Genes annotated directly (17):
- Zfx (zinc finger protein X-linked): acts upstream of or within, IMP (results in development of oocyte) PMID:9187153
- Bcl2 (B cell leukemia/lymphoma 2): acts upstream of or within, IMP (occurs in ovary primordial follicle; results in development of oocyte) PMID:7628407
- Fancb (Fanconi anemia, complementation group B): acts upstream of or within, IMP PMID:35596251
- Zp3 (zona pellucida glycoprotein 3): involved in, IMP PMID:18420282
- Dmrt1 (doublesex and mab-3 related transcription factor 1): acts upstream of or within, IMP (occurs in germ cell of ovary; results in development of female germ cell) PMID:21621532
- Wnt4 (WNT family member 4): acts upstream of or within, IGI with Ctnnb1 (occurs in ovary; results in development of primary oocyte) PMID:20454446; IGI with Inhbb (occurs in ovary; results in development of primary oocyte) PMID:20454446; IMP (occurs in ovary; results in development of oocyte) PMID:9989404
- Ezhip (EZH inhibitory protein): acts upstream of or within, IMP PMID:31451685
- Ythdc2 (YTH domain containing 2): involved in, IMP PMID:29033321; IMP PMID:29087293; IMP PMID:29360036; IMP PMID:32470506
- Oog1 (oogenesin 1): acts upstream of or within, IMP (occurs in ovary) PMID:29731491
- Bcas2 (BCAS2 pre-mRNA processing factor): acts upstream of or within, IMP PMID:34972250
- Meioc (meiosis specific with coiled-coil domain): involved in, IMP PMID:26742488; IMP PMID:28380054
- Npr2 (natriuretic peptide receptor 2): involved in, IMP PMID:22696190
- Nppc (natriuretic peptide type C): involved in, IMP PMID:22696190
- Zglp1 (zinc finger, GATA-like protein 1): acts upstream of or within, IMP PMID:16982049 | involved in, IDA PMID:32054698; IBA
- Ctnnb1 (catenin beta 1): acts upstream of or within, IGI with Wnt4 (occurs in ovary; results in development of primary oocyte) PMID:20454446
- Inhbb (inhibin beta-B): acts upstream of or within, IGI with Wnt4 (occurs in ovary; results in development of primary oocyte) PMID:20454446
- Atm (ataxia telangiectasia mutated): acts upstream of or within, IMP PMID:11536012

Further genes annotated to more specific terms (40):
Tdrd6, Tdrkh, Tut4, Ednra, Plcb1, Dmc1, Mos, Kmt2d, Tdrd1, Rxfp2, Insl3, Brca2, Pabpc1l, Washc1, Ereg, Ccnb1, Lsm14b, Dcaf13, Tdrd5, Rab24, Pld6, Cdc25b, Zar1l, Zar1, Asb7,
Ptk2b, Dazl, Tut7, Tdrd7, Foxo3, Washc5, Rps6ka2, Oosp2, Gdf9, Fbxo5, Trip13, Pde3a, Rec8, Ythdf2, Edn1
